RPL36A (Homo sapiens): relations recorded in curated interaction databases

RPL36A interacts with ACE2 (BioGRID) [PMID 36057605]; AIDA (IntAct/BioGRID) [PMID 32296183]; AIFM1 (IntAct/BioGRID) [PMID 29568061]; ATG16L1 (BioGRID) [PMID 30196744]; BAP1 (BioGRID) [PMID 35446349]; BIRC3 (BioGRID) [PMID 30948266]; BRD4 (BioGRID) [PMID 30554943, 31239290]; BTF3 (BioGRID) [PMID 33644029]; CCNF (BioGRID) [PMID 36114006]; CDH1 (BioGRID) [PMID 25468996]; CHMP4C (BioGRID) [PMID 31586073]; CSNK2A1 (BioGRID) [PMID 35271311]; DDX56 (IntAct) [PMID 17353931]; DDX60 (BioGRID) [PMID 30833792]; DNAJC2 (BioGRID) [PMID 33957083]; DOT1L (BioGRID) [PMID 35850772]; E2F1 (IntAct) [PMID 34591642]; ESR1 (IntAct/BioGRID) [PMID 21182205]; EZH2 (BioGRID) [PMID 36517590]; FAU (IntAct) [PMID 25901680, 29143818]; FBP1 (BioGRID) [PMID 32041737]; FBXO7 (BioGRID) [PMID 27503909]; FHIP1B (IntAct) [PMID 34882091]; FHIP2A (IntAct) [PMID 34882091]; FOXA1 (BioGRID) [PMID 30572598].
RPL36A interacts with FOXO1 (BioGRID) [PMID 36964488]; H3C1 (IntAct/BioGRID) [PMID 29568061]; H3C10 (IntAct/BioGRID) [PMID 29568061]; H3C11 (IntAct/BioGRID) [PMID 29568061]; H3C12 (IntAct/BioGRID) [PMID 29568061]; H3C2 (IntAct/BioGRID) [PMID 29568061]; H3C3 (IntAct/BioGRID) [PMID 29568061]; H3C4 (IntAct/BioGRID) [PMID 29568061]; H3C6 (IntAct/BioGRID) [PMID 29568061]; H3C7 (IntAct/BioGRID) [PMID 29568061]; H3C8 (IntAct/BioGRID) [PMID 29568061]; H4C1 (BioGRID) [PMID 30804502]; H4C11 (BioGRID) [PMID 30804502]; H4C12 (BioGRID) [PMID 30804502]; H4C13 (BioGRID) [PMID 30804502]; H4C14 (BioGRID) [PMID 30804502]; H4C15 (BioGRID) [PMID 30804502]; H4C16 (BioGRID) [PMID 30804502]; H4C2 (BioGRID) [PMID 30804502]; H4C3 (BioGRID) [PMID 30804502]; H4C4 (BioGRID) [PMID 30804502]; H4C5 (BioGRID) [PMID 30804502]; H4C6 (BioGRID) [PMID 30804502]; H4C8 (BioGRID) [PMID 30804502]; H4C9 (BioGRID) [PMID 30804502].
RPL36A interacts with HDAC6 (BioGRID) [PMID 22367689]; HEXIM1 (BioGRID) [PMID 29845934]; HNRNPU (IntAct/BioGRID) [PMID 26496610]; HSPA8 (BioGRID) [PMID 32687490]; HSPB2 (BioGRID) [PMID 26465331]; IFI16 (BioGRID) [PMID 25693804]; IKZF1 (BioGRID) [PMID 35583604]; IKZF3 (BioGRID) [PMID 35583604]; INO80B (BioGRID) [PMID 28561026]; ITFG1 (BioGRID) [PMID 25437307]; JMJD4 (IntAct/BioGRID) [PMID 24981860]; JUN (IntAct) [PMID 25609649]; KIF20A (BioGRID) [PMID 31586073]; KLF15 (BioGRID) [PMID 35140242]; KLF16 (BioGRID) [PMID 35140242]; KLF4 (BioGRID) [PMID 35140242]; KLF5 (BioGRID) [PMID 35140242]; KLF8 (BioGRID) [PMID 35140242]; KLF9 (IntAct/BioGRID) [PMID 35140242]; L3MBTL1 (IntAct/BioGRID) [PMID 24981860]; LARP7 (BioGRID) [PMID 29845934]; LMNB1 (BioGRID) [PMID 35271311]; LRRK2 (IntAct) [PMID 24725412]; LYAR (IntAct) [PMID 17353931]; MAFB (BioGRID) [PMID 31822558].
RPL36A interacts with MAGEB2 (IntAct/BioGRID) [PMID 17353931]; MAP1LC3B (BioGRID) [PMID 31006538]; MAP2K3 (BioGRID) [PMID 36736316]; MAP3K14 (IntAct/BioGRID) [PMID 31980649]; MDM2 (BioGRID) [PMID 24124579]; MEN1 (BioGRID) [PMID 35850772]; MEPCE (BioGRID) [PMID 29845934]; MICB (BioGRID) [PMID 30833792]; MYC (BioGRID) [PMID 35013218, 36424410]; MYCN (BioGRID) [PMID 35013218]; NAA40 (BioGRID) [PMID 33916271]; NAP1L1 (IntAct/BioGRID) [PMID 26186194, 28514442]; NEK4 (IntAct/BioGRID) [PMID 25798074]; NFX1 (BioGRID) [PMID 31059266]; NGB (BioGRID) [PMID 31405213]; NR2C2 (BioGRID) [PMID 30463901]; PA2G4 (IntAct) [PMID 33479117]; PAGE2B (BioGRID) [PMID 33961781]; PAGE4 (BioGRID) [PMID 32698014]; PAN2 (BioGRID) [PMID 23398456]; PHACTR3 (IntAct/BioGRID) [PMID 28330616]; PRKAR1A (IntAct/BioGRID) [PMID 31980649]; PRKN (BioGRID) [PMID 32929329]; PSTPIP1 (IntAct/BioGRID) [PMID 17353931]; PYHIN1 (BioGRID) [PMID 28077445].
RPL36A interacts with RACK1 (IntAct) [PMID 25901680, 29143818]; RBM39 (BioGRID) [PMID 28302793]; RC3H1 (BioGRID) [PMID 30209976]; RC3H2 (BioGRID) [PMID 30209976]; RECQL4 (BioGRID) [PMID 29229926, 34921745]; REST (BioGRID) [PMID 27976729]; RIN3 (BioGRID) [PMID 32552912]; RIOK1 (BioGRID) [PMID 21081503]; RNF113A (BioGRID) [PMID 35819319]; RPL10A (IntAct) [PMID 25901680, 29143818]; RPL10L (IntAct) [PMID 25901680, 29143818, 33479117]; RPL11 (IntAct) [PMID 25901680, 29143818, 33479117]; RPL13 (IntAct) [PMID 25901680, 29143818, 33479117]; RPL13A (IntAct) [PMID 25901680, 29143818, 33479117]; RPL14 (IntAct) [PMID 25901680, 29143818, 33479117]; RPL15 (IntAct) [PMID 25901680, 29143818, 33479117]; RPL17 (IntAct) [PMID 25901680, 29143818, 33479117]; RPL18 (IntAct) [PMID 25901680, 29143818, 33479117]; RPL18A (IntAct) [PMID 25901680, 29143818, 33479117]; RPL19 (IntAct) [PMID 25901680, 29143818, 33479117]; RPL21 (IntAct) [PMID 25901680, 29143818, 33479117]; RPL22 (IntAct) [PMID 25901680, 29143818, 33479117]; RPL23 (IntAct) [PMID 25901680, 29143818]; RPL23A (IntAct) [PMID 25901680, 29143818, 33479117]; RPL24 (IntAct) [PMID 25901680, 29143818, 33479117].
RPL36A interacts with RPL26 (IntAct) [PMID 25901680, 29143818, 33479117]; RPL27 (IntAct) [PMID 25901680, 29143818, 33479117]; RPL27A (IntAct) [PMID 25901680, 29143818, 33479117]; RPL28 (IntAct) [PMID 25901680, 29143818, 33479117]; RPL29 (IntAct) [PMID 25901680, 29143818, 33479117]; RPL3 (IntAct) [PMID 25901680, 29143818, 33479117]; RPL30 (IntAct) [PMID 25901680, 29143818, 33479117]; RPL31 (IntAct) [PMID 25901680, 29143818]; RPL32 (IntAct) [PMID 25901680, 29143818, 33479117]; RPL34 (IntAct) [PMID 25901680, 29143818, 33479117]; RPL35 (IntAct) [PMID 25901680, 29143818, 33479117]; RPL35A (IntAct) [PMID 25901680, 29143818, 33479117]; RPL36 (IntAct) [PMID 25901680, 29143818, 33479117]; RPL37 (IntAct) [PMID 25901680, 29143818, 33479117]; RPL37A (IntAct) [PMID 25901680, 29143818, 33479117]; RPL38 (IntAct) [PMID 25901680, 29143818, 33479117]; RPL39 (IntAct) [PMID 25901680, 29143818, 33479117]; RPL4 (IntAct) [PMID 25901680, 29143818, 33479117]; RPL41 (IntAct) [PMID 25901680, 29143818]; RPL5 (IntAct) [PMID 25901680, 29143818, 33479117]; RPL6 (IntAct) [PMID 25901680, 29143818, 33479117]; RPL7 (IntAct) [PMID 25901680, 29143818, 33479117]; RPL7A (IntAct) [PMID 25901680, 29143818, 33479117]; RPL8 (IntAct) [PMID 25901680, 29143818, 33479117]; RPL9 (IntAct) [PMID 25901680, 29143818, 33479117].
RPL36A interacts with RPL9P7 (IntAct) [PMID 25901680, 29143818, 33479117]; RPL9P8 (IntAct) [PMID 25901680, 29143818, 33479117]; RPS10 (IntAct) [PMID 25901680, 29143818]; RPS11 (IntAct/BioGRID) [PMID 25901680, 29143818, 35271311]; RPS12 (IntAct) [PMID 29143818]; RPS13 (IntAct) [PMID 25901680, 29143818]; RPS14 (IntAct) [PMID 25901680, 29143818]; RPS15 (IntAct) [PMID 25901680, 29143818]; RPS15A (IntAct) [PMID 25901680, 29143818]; RPS16 (IntAct) [PMID 25901680, 29143818]; RPS17 (IntAct) [PMID 25901680, 29143818]; RPS18 (IntAct) [PMID 25901680, 29143818]; RPS19 (IntAct) [PMID 25901680, 29143818]; RPS2 (IntAct) [PMID 25901680, 29143818]; RPS20 (IntAct) [PMID 25901680, 29143818]; RPS21 (IntAct) [PMID 25901680, 29143818]; RPS23 (IntAct) [PMID 25901680, 29143818]; RPS24 (IntAct) [PMID 25901680, 29143818]; RPS25 (IntAct) [PMID 25901680, 29143818]; RPS26 (IntAct) [PMID 25901680, 29143818]; RPS27 (IntAct) [PMID 25901680, 29143818]; RPS27A (IntAct) [PMID 25901680, 29143818]; RPS28 (IntAct) [PMID 25901680, 29143818]; RPS29 (IntAct) [PMID 25901680, 29143818]; RPS3 (IntAct) [PMID 25901680, 29143818].
RPL36A interacts with RPS3A (IntAct) [PMID 25901680, 29143818]; RPS4X (IntAct) [PMID 25901680, 29143818]; RPS5 (IntAct) [PMID 25901680, 29143818]; RPS6 (IntAct/BioGRID) [PMID 25901680, 29143818, 29568061]; RPS7 (IntAct) [PMID 25901680, 29143818]; RPS8 (IntAct) [PMID 25901680, 29143818]; RPS9 (IntAct) [PMID 25901680, 29143818]; RPSA (IntAct) [PMID 25901680, 29143818]; RRP1B (IntAct) [PMID 20926688]; SAV1 (IntAct/BioGRID) [PMID 24255178]; SDAD1 (BioGRID) [PMID 33961781]; SH3GL3 (IntAct/BioGRID) [PMID 31980649]; SNRNP70 (BioGRID) [PMID 29802200]; STAU1 (BioGRID) [PMID 30948266]; TAF1 (BIND) [PMID 12808131]; TCF3 (BioGRID) [PMID 22354994]; TLX1 (BioGRID) [PMID 35140242]; TOP2A (BioGRID) [PMID 35271311]; TRIM31 (BioGRID) [PMID 34650049]; TRIM67 (BioGRID) [PMID 36215168]; UBA52 (IntAct) [PMID 25901680, 29143818, 33479117]; VRK1 (BioGRID) [PMID 28927264]; WWP2 (BioGRID) [PMID 31048545]; ZBTB2 (BioGRID) [PMID 33301849]; ZC3H18 (IntAct/BioGRID) [PMID 29298432].
RPL36A interacts with ZRANB1 (BioGRID) [PMID 35944360].
RPL36A is in a complex with ACTA2 (CORUM) [PMID 12777385]; ACTG2 (CORUM) [PMID 12777385]; BRIX1 (CORUM) [PMID 12777385]; DDX21 (CORUM) [PMID 12777385]; DHX9 (CORUM) [PMID 12777385]; EBNA1BP2 (CORUM) [PMID 12777385]; EEF1A1 (CORUM) [PMID 12777385]; EEF2 (CORUM) [PMID 12777385]; FAU (CORUM) [PMID 14681386]; FBL (CORUM) [PMID 12777385]; GNL3 (CORUM) [PMID 12777385]; H1-10 (CORUM) [PMID 12777385]; H1-3 (CORUM) [PMID 12777385]; H2BC14 (CORUM) [PMID 12777385]; HNRNPA1 (CORUM) [PMID 12777385]; HNRNPM (CORUM) [PMID 12777385]; HNRNPU (CORUM) [PMID 12777385]; IGF2BP1 (CORUM) [PMID 12777385]; ILF2 (CORUM) [PMID 12777385]; ILF3 (CORUM) [PMID 12777385]; LUC7L2 (CORUM) [PMID 12777385]; LYAR (CORUM) [PMID 12777385]; MYBBP1A (CORUM) [PMID 12777385]; NAP1L1 (CORUM) [PMID 12777385]; NCL (CORUM) [PMID 12777385].
RPL36A is in a complex with NOLC1 (CORUM) [PMID 12777385]; NOP56 (CORUM) [PMID 12777385]; NOP58 (CORUM) [PMID 12777385]; NPM1 (CORUM) [PMID 12777385]; PWP1 (CORUM) [PMID 12777385]; RBM28 (CORUM) [PMID 12777385]; RNA28S5 (IntAct) [PMID 14681455, 25901680, 26684695, 30075139, 34081545, 36517592]; RNA5-8S5 (IntAct) [PMID 14681455, 25901680, 26684695, 30075139, 34081545, 36517592]; RNA5S17 (IntAct) [PMID 14681455, 25901680, 26684695, 30075139, 34081545, 36517592]; RPL10 (IntAct/CORUM) [PMID 12777385, 14681386, 14681455, 25901680, 26684695, 30075139 and 2 more]; RPL10A (IntAct/CORUM) [PMID 12777385, 14681386, 14681455, 25901680, 26684695, 30075139 and 2 more]; RPL11 (IntAct/CORUM) [PMID 12777385, 14681386, 14681455, 25901680, 26684695, 30075139 and 2 more]; RPL12 (IntAct/CORUM) [PMID 12777385, 14681386, 14681455, 25901680, 26684695, 30075139 and 2 more]; RPL13 (IntAct/CORUM) [PMID 12777385, 14681386, 14681455, 25901680, 26684695, 30075139 and 2 more]; RPL13A (IntAct/CORUM) [PMID 12777385, 14681386, 14681455, 25901680, 26684695, 30075139 and 2 more]; RPL14 (IntAct/CORUM) [PMID 12777385, 14681386, 14681455, 25901680, 26684695, 30075139 and 2 more]; RPL15 (IntAct/CORUM) [PMID 12777385, 14681386, 14681455, 25901680, 26684695, 30075139 and 2 more]; RPL17 (IntAct/CORUM) [PMID 12777385, 14681386, 14681455, 25901680, 26684695, 30075139 and 2 more]; RPL18 (IntAct/CORUM) [PMID 12777385, 14681386, 14681455, 25901680, 26684695, 30075139 and 2 more]; RPL18A (IntAct/CORUM) [PMID 12777385, 14681386, 14681455, 25901680, 26684695, 30075139 and 2 more]; RPL19 (IntAct/CORUM) [PMID 12777385, 14681386, 14681455, 25901680, 26684695, 30075139 and 2 more]; RPL21 (IntAct/CORUM) [PMID 12777385, 14681386, 14681455, 25901680, 26684695, 30075139 and 2 more]; RPL22 (CORUM) [PMID 12777385, 14681386]; RPL23 (IntAct/CORUM) [PMID 12777385, 14681386, 14681455, 25901680, 26684695, 30075139 and 2 more]; RPL23A (IntAct/CORUM) [PMID 12777385, 14681386, 14681455, 25901680, 26684695, 30075139 and 2 more].
RPL36A is in a complex with RPL24 (IntAct/CORUM) [PMID 12777385, 14681386, 14681455, 25901680, 26684695, 30075139 and 2 more]; RPL26 (CORUM) [PMID 12777385, 14681386]; RPL27 (IntAct/CORUM) [PMID 12777385, 14681386, 14681455, 25901680, 26684695, 30075139 and 2 more]; RPL27A (IntAct/CORUM) [PMID 12777385, 14681386, 14681455, 25901680, 26684695, 30075139 and 2 more]; RPL28 (IntAct/CORUM) [PMID 12777385, 14681386, 14681455, 25901680, 26684695, 30075139 and 2 more]; RPL29 (IntAct/CORUM) [PMID 12777385, 14681386, 14681455, 25901680, 26684695, 30075139 and 2 more]; RPL3 (CORUM) [PMID 12777385, 14681386]; RPL30 (IntAct/CORUM) [PMID 12777385, 14681386, 14681455, 25901680, 26684695, 30075139 and 2 more]; RPL31 (IntAct/CORUM) [PMID 12777385, 14681386, 14681455, 25901680, 26684695, 30075139 and 2 more]; RPL32 (IntAct/CORUM) [PMID 12777385, 14681386, 14681455, 25901680, 26684695, 30075139 and 2 more]; RPL34 (IntAct/CORUM) [PMID 14681386, 14681455, 25901680, 26684695, 30075139, 34081545 and 1 more]; RPL35 (IntAct/CORUM) [PMID 12777385, 14681386, 14681455, 25901680, 26684695, 30075139 and 2 more]; RPL35A (IntAct/CORUM) [PMID 12777385, 14681386, 14681455, 25901680, 26684695, 30075139 and 2 more]; RPL36 (IntAct/CORUM) [PMID 12777385, 14681386, 14681455, 25901680, 26684695, 30075139 and 2 more]; RPL37 (IntAct/CORUM) [PMID 14681386, 14681455, 25901680, 26684695, 30075139, 34081545 and 1 more]; RPL37A (IntAct/CORUM) [PMID 12777385, 14681386, 14681455, 25901680, 26684695, 30075139 and 2 more]; RPL38 (IntAct/CORUM) [PMID 14681386, 14681455, 25901680, 26684695, 30075139, 34081545 and 1 more]; RPL39 (IntAct/CORUM) [PMID 12777385, 14681386, 14681455, 25901680, 26684695, 30075139 and 2 more]; RPL3L (IntAct) [PMID 14681455, 25901680, 26684695, 30075139, 34081545, 36517592]; RPL4 (IntAct/CORUM) [PMID 12777385, 14681386, 14681455, 25901680, 26684695, 30075139 and 2 more]; RPL41 (IntAct/CORUM) [PMID 14681386, 14681455, 25901680, 26684695, 30075139, 34081545 and 1 more]; RPL5 (IntAct/CORUM) [PMID 12777385, 14681386, 14681455, 25901680, 26684695, 30075139 and 2 more]; RPL6 (IntAct/CORUM) [PMID 12777385, 14681386, 14681455, 25901680, 26684695, 30075139 and 2 more]; RPL7 (IntAct/CORUM) [PMID 12777385, 14681386, 14681455, 25901680, 26684695, 30075139 and 2 more]; RPL7A (IntAct/CORUM) [PMID 12777385, 14681386, 14681455, 25901680, 26684695, 30075139 and 2 more].
RPL36A is in a complex with RPL8 (IntAct/CORUM) [PMID 12777385, 14681386, 14681455, 25901680, 26684695, 30075139 and 2 more]; RPL9 (IntAct/CORUM) [PMID 12777385, 14681386, 14681455, 25901680, 26684695, 30075139 and 2 more]; RPL9P7 (IntAct/CORUM) [PMID 12777385, 14681386, 14681455, 25901680, 26684695, 30075139 and 2 more]; RPL9P8 (IntAct/CORUM) [PMID 12777385, 14681386, 14681455, 25901680, 26684695, 30075139 and 2 more]; RPLP0 (IntAct/CORUM) [PMID 12777385, 14681386, 14681455, 25901680, 26684695, 30075139 and 2 more]; RPLP1 (IntAct/CORUM) [PMID 12777385, 14681386, 14681455, 25901680, 26684695, 30075139 and 2 more]; RPLP2 (IntAct/CORUM) [PMID 12777385, 14681386, 14681455, 25901680, 26684695, 30075139 and 2 more]; RPS10 (CORUM) [PMID 14681386]; RPS11 (CORUM) [PMID 12777385, 14681386]; RPS12 (CORUM) [PMID 12777385, 14681386]; RPS13 (CORUM) [PMID 12777385, 14681386]; RPS14 (CORUM) [PMID 12777385, 14681386]; RPS15 (CORUM) [PMID 12777385, 14681386]; RPS15A (CORUM) [PMID 12777385, 14681386]; RPS16 (CORUM) [PMID 12777385, 14681386]; RPS17 (CORUM) [PMID 12777385, 14681386]; RPS18 (CORUM) [PMID 12777385, 14681386]; RPS19 (CORUM) [PMID 14681386]; RPS2 (CORUM) [PMID 12777385, 14681386]; RPS20 (CORUM) [PMID 14681386]; RPS21 (CORUM) [PMID 14681386]; RPS23 (CORUM) [PMID 12777385, 14681386]; RPS24 (CORUM) [PMID 12777385, 14681386]; RPS25 (CORUM) [PMID 14681386]; RPS26 (CORUM) [PMID 14681386].
RPL36A is in a complex with RPS27 (CORUM) [PMID 14681386]; RPS27A (CORUM) [PMID 14681386]; RPS28 (CORUM) [PMID 14681386]; RPS29 (CORUM) [PMID 12777385, 14681386]; RPS3 (CORUM) [PMID 14681386]; RPS3A (CORUM) [PMID 12777385, 14681386]; RPS4X (CORUM) [PMID 14681386]; RPS4Y1 (CORUM) [PMID 14681386]; RPS5 (CORUM) [PMID 14681386]; RPS6 (CORUM) [PMID 12777385, 14681386]; RPS7 (CORUM) [PMID 12777385, 14681386]; RPS8 (CORUM) [PMID 12777385, 14681386]; RPS9 (CORUM) [PMID 12777385, 14681386]; RPSA (CORUM) [PMID 14681386]; RSL1D1 (CORUM) [PMID 12777385]; SCYL2 (CORUM) [PMID 12777385]; SLC25A5 (CORUM) [PMID 12777385]; SNU13 (CORUM) [PMID 12777385]; SRP14 (CORUM) [PMID 12777385]; SRPK1 (CORUM) [PMID 12777385]; TCOF1 (CORUM) [PMID 12777385]; TOP1 (CORUM) [PMID 12777385]; TUBA1A (CORUM) [PMID 12777385]; TUBB1 (CORUM) [PMID 12777385]; TUFM (CORUM) [PMID 12777385].
RPL36A is in a complex with U2AF1 (CORUM) [PMID 12777385]; U2AF2 (CORUM) [PMID 12777385]; UBA52 (IntAct/CORUM) [PMID 14681386, 14681455, 25901680, 26684695, 30075139, 34081545 and 1 more]; YBX1 (CORUM) [PMID 12777385].